U7 snRNA binding
Dictyostelium discoideum, Gene Ontology annotations

Binding to a U7 small nuclear RNA (U7 snRNA).

Identifier: GO:0071209
Parent terms: is a snRNA binding
Aspect: molecular function
Evidence codes: IBA biological aspect of ancestor; IEA electronic annotation

Genes annotated directly (2):
- DDB_G0289453 (LSM domain-containing protein): enables, IEA
- DDB_G0291015 (LSM domain-containing protein): enables, IBA
